IgG memory B cell, Undefined
Homo sapiens, CellMarker 2.0

Cell Ontology: CL:0000979
Tissue: Undefined
Condition: normal

Marker genes (4):
- CD19 (CD19 molecule): company (PMID )
- CD27 (CD27 molecule): company (PMID )
- IgD: company (PMID )
- IgG: company (PMID )
